Rad51C-XRCC3 complex (GO:0033065)
Homo sapiens, miEAA, GO Annotations indirect mature

microRNAs (51):
hsa-miR-100-5p, hsa-miR-1262, hsa-miR-127-3p, hsa-miR-1277-5p, hsa-miR-1295b-5p, hsa-miR-15a-5p, hsa-miR-16-5p, hsa-miR-190a-3p, hsa-miR-1910-3p, hsa-miR-1912-3p, hsa-miR-223-5p, hsa-miR-26b-5p, hsa-miR-3150b-3p, hsa-miR-410-3p, hsa-miR-4257, hsa-miR-4484, hsa-miR-4514, hsa-miR-4645-5p, hsa-miR-4651, hsa-miR-4673, hsa-miR-4689, hsa-miR-4692, hsa-miR-4701-3p, hsa-miR-4710, hsa-miR-4784,
hsa-miR-5011-5p, hsa-miR-511-3p, hsa-miR-548aa, hsa-miR-548ac, hsa-miR-548an, hsa-miR-548ap-3p, hsa-miR-548bb-3p, hsa-miR-548d-3p, hsa-miR-548h-3p, hsa-miR-548t-3p, hsa-miR-548z, hsa-miR-5580-3p, hsa-miR-574-5p, hsa-miR-6075, hsa-miR-6134, hsa-miR-6511a-5p, hsa-miR-6736-5p, hsa-miR-6746-3p, hsa-miR-6748-5p, hsa-miR-6768-3p, hsa-miR-6769a-5p, hsa-miR-6769b-5p, hsa-miR-6858-5p, hsa-miR-6867-5p, hsa-miR-765,
hsa-miR-99a-5p
